Transcription factor: ZNF382 (zinc finger protein 382)
Species: Homo sapiens
Database: ChEA3 tissue library, all tissues
Content: genes co-expressed with the factor in samples of this tissue

Co-expressed genes (300):
RP11-307A17.2, MCF2L2, ZBTB8B, ZNF793, TSLIG3C, CCDC122, SAG, CA5A, ADAMTSL3, ZNF26, TCF23, OLA1P3, ASB3, ZNF774, ZNF891, PDE6A, TMEM212, USHBP1, C2orf92, SLC35E3, ZNF556, ODF2L, C2orf81, CYSLTR1, FAM228B,
ZNF713, GTF2IRD2, RPAP2, FAM221A, RPS6KA5, MORN3, PCDHA4, ZBTB25, CDKL5, TRIM73, CTC-281F24.3, NPFFR1, MPV17L, WTIP, HTN1, TMEM213, SHISA9, RP5-1000K24.2, ZBTB8A, HCAR1, YWHAQP5, CTD-2521M24.4, WDPCP, SLC9A4, RILPL1,
AP4S1, RP11-153M7.3, PGM5P2, FRK, FSIP2, INTU, CFAP69, BCAS4, DISP2, MIPOL1, ZNF431, XKR4, CFAP97D1, CATSPER2, CCDC30, HERC2P5, AGO3, ADGRD2, HELB, ZNF675, P2RX5-TAX1BP3, ZNF674, AC156455.2, ZC3H11D, SPATA6L,
RNFT2, PKD1L2, ASPA, LINC02210, GEMIN6, HNRNPA1P54, CATSPERG, HERC2P8, IZUMO2, ZNF347, ZKSCAN3, FTO, FBXO48, HINFP, TMEM266, PPP5D1P, FAM227A, OPRD1, CYB5R5, PAAF1, GTF2IP7, GNRHR2, C4orf36, SLC25A16, ZNF445,
KCNG4, OR7D2, C5AR2, TOGARAM2, ZNF383, AC110926.4, GPALPP1, TCTN1, TMEM192, SCAND2P, CMB9-22P13.1, PCDHB1, RP11-586D19.1, CHST12, GABPB2, XPNPEP3, MGAT4C, ATP1A4, ACBD7, CEP43, TTC7B, ZNF8, ZNF527, NEDD4, MTND4P30,
ASTN2, ZNF506, KIAA1328, KCNV1, SH2D3A, GSG1, REXO1L1P, CFAP92, LRCH3, ARL17B, RP11-15G8.1, PEX26, AP006285.1, AP006285.2, TLCD2, CNR2, CTC-539A10.7, RP11-286N22.8, FAAP24, TCEANC2, ABHD1, FOXL2NB, CEACAM22P, ZNF568, STRC,
KPNA5, ZNF785, KB-1980E6.2, CCDC169, LHFPL5, C15orf40, CACNB4, GPR137C, RP11-111M22.2, ZNF37BP, OPA3, GRAMD4P3, CLN5, MAGI2, CSPG4P12, ZNF667, ACOT11, TMPRSS11BNL, RAD51D, EYS, AL354828.2, SUZ12P1, AC073065.3, NOPCHAP1, XKR9,
METTL2B, ZDHHC15, OPHN1, AC016712.1, CRX, SLC27A5, ZNF70, RP11-10O17.1, SRGAP3, SPINK9, FAM241A, MBD5, ORC4, SEC14L6, SCAI, KLHL33, NUGGC, METTL21A, SLC14A2, TMEM105, POLN, CCDC90B, ZNF99, PGBD4, ZNF283,
RIMS2, DRC8, PCDHGA8, MYLK3, ZNF665, RP11-77H9.1, KIR3DX1, ZNF716, RP11-566K19.12, EFCAB12, ARHGAP28, CRYBB2P1, MPLKIP, INO80C, SLC26A8, SLC19A4P, TMEM182, C2CD3, ATP9B, SPRYD4, FGF13, KCNA7, ZNF829, BLOC1S6, ZFP14,
DZANK1, AC010287.1, DMAC2L, F2RL3, PDZD7, FRRS1L, SULT1B1, YAF2, LRRC57, RP11-551L14.4, C12orf76, RP11-346I3.2, ATP10B, C1orf167, TSPAN10, GSTO2, TMEM116, TAF8, ZNF471, ZNF19, CCDC125, MORC4, GLIPR1L2, RPLP0P2, TRIM72,
CFAP54, PDE4C, RUFY2, PLA2G4C, KCTD19, TMEM45A, SPIRE2, ZNF519, ZC3H8, KCNE4, MANSC1, NCMAP, TRAPPC2, MTFMT, RP3-499B10.3, PACRGL, ZNF791, GK5, ZNF385C, PLIN5, RP11-229P13.2, L2HGDH, ZNF397, RP11-44F14.1, RP11-2I17.1,
CIBAR1P2, RP11-74M13.4, TMC2, CATSPERB, ANKRD36B, AP1M1, RP11-153I24.5, DCDC1, C12orf60, PCDHA9, ZNF557, AACS, ZSCAN30, POU5F2, CABP4, YIPF4, CFAP74, SFT2D2, FBXL2, ATP6AP1L, ZNF587, HYKK, RP11-44D5.1, POLR2J3, RP11-390M11.1
